Transcription factor: SOX2 (SRY-box transcription factor 2)
Organism: Homo sapiens
Source: TFLink, small- and large-scale evidence (part 1 of 4)

Targets (12354):
TELO2, TRIM6-TRIM34, XPO5, MOSPD2, FAM86C1P, STRA8, ACVR2B, RSF1, PTPN2, LDHA, CPM, NR3C1, TRABD2A, ENKD1, ATXN7, PRMT8, STAU1, UQCC1, RAD51, ENTPD7, DMWD, MATN3, NAIF1, EP400P1, PGBD3,
PARP9, METTL13, CHRNA5, TATDN1, AHI1, RGS6, TBC1D12, SYNGAP1, DNAI4, ARHGAP12, SLC26A5, CYTH2, VDR, TMEM268, TLR3, SCGB2B2, GNG3, C11orf97, ATP6V1G2, SLC30A6, CENPT, ZNF81, CTTN, KLC4, SLITRK2,
COPB1, FAM227B, CLN8, PLA2G7, KCNC2, ETNK1, CENPN, RHOT1, ITGA7, XPR1, HES1, SUPT6H, STC2, DHCR7, RPL34, MLLT6, GPX8, ITPR1, PAQR9, SRPK2, DIAPH3, CPSF3, RFX7, COX6A1, GALNT11,
COPS8, KRT76, NUP42, SCG2, STAG1, TAF7L, GPS2, H6PD, KMT2D, KCTD15, RBM14, DOC2A, CCDC88B, TRAF7, TEDC1, COL15A1, MORF4L1, SHLD2, HYOU1, ITGB8, RAB8A, PJVK, ZZZ3, HTT, TFAP4,
PLEKHB1, LSM8, DCAKD, LSM5, TNRC6C, EFCC1, REXO4, ST6GALNAC3, PHF20, TOX3, TOMM40, KIF15, LDLRAD3, ARB2A, PLPP3, PDE8A, HDAC5, HSPA1L, FZD3, SDK2, TRAJ13, STARD7, NEU4, C11orf24, SPACA5,
GTSE1, NEDD4L, ZWILCH, SPEF1, RRM2, ME2, STIM1, SEPTIN7, ARHGAP18, SRA1, CNOT9, UPP2, DIP2A, SLFN12L, DYNC1LI2, PON3, ZDHHC24, SPATA13, CKS1B, EIF2D, LHFPL2, RIPOR3, RSBN1, TEKTL1, SNRPE,
CALR3, RECQL5, LRRC73, SRSF3, NTMT2, NME5, ZNF345, NPDC1, GNAS, ARHGAP23, YWHAH, RBM4B, DSG2, CNEP1R1, FAM131A, ATG4C, MTMR12, KCTD11, MMUT, TMEM50B, SPATA24, HAPSTR1, CDHR3, NUDT2, CBX2,
TTC21A, AMTN, KCNQ4, SPATA21, ZBTB14, LTBP4, UBXN4, CCDC28A-AS1, TAF2, OR51Q1, ZNF789, SCRIB, ZNF202, SMIM13, C4orf33, USO1, GRM1, DYNC2LI1, DMRT1, NEK1, GREM2, SLC39A8, EXOSC1, AOAH, FAS,
MORN5, RFC2, CA2, BAG3, MTX3, TIGD1, GNG5, TM7SF3, MRPS18B, ATRN, PACRGL, IGLV1-51, VGLL3, BACH2, SDR16C5, HIPK1, TAB1, PGBD1, SDCBP2, DEPDC5, MGST3, RYK, PARP15, PARN, AKAP1,
KIAA0408, EBI3, BLTP3B, RERE, DCTN1, KLHL18, CYB5A, VPS26B, RAD54L2, TRAPPC14, TXNL4A, RSL24D1, TGFBR3, RPL10, COL11A1, CGGBP1, SYT1, RAD50, GADD45G, WFIKKN1, CEBPZ, TPD52, HMOX1, KIAA1614, RNF181,
NAV1, PFN2, SMOC1, CHD8, STMP1, DEF6, G3BP2, ZSWIM3, TOE1, USP29, HDAC1, VPS51, SPSB2, TCF12, DNAJC4, SLC30A10, FAU, TMTC2, EXOSC2, RHOB, RPL13, SDR39U1, TRAV3, FIGLA, TRNP1,
SESTD1, YLPM1, RGS21, USP26, PIGK, OR4D11, SMG9, SP4, MBD4, NKAIN3, CCDC160, KCNT2, JOSD2, HDAC6, SPDYA, SMIM31, LCA5, ATP5MF-PTCD1, ZP3, CITED1, ADIRF, CDKL3, GLIPR2, TZMP1, SF3B3,
PTPRZ1, OLIG2, OR4K5, PIK3IP1, CSKMT, COL6A1, SOX9, COX10, SHISA4, CD63, CRB3, ZCCHC18, EPHA4, ACER1, TMEM232, VPS13D, ITIH5, ACSM4, INTS13, EXT1, DDX23, KSR2, RPL39L, RRAGD, CYC1,
ANK3, MYT1L, ZNF101, SLC40A1, CUEDC2, ADGRL2, CLTC, TUBB3, XTBD1, STAP2, MNT, H4C1, AP5M1, S100A11, KDM6A, LSM4, ANKRD10, SGO2, UBE2T, HLA-F, FBXO5, SYVN1, TSPAN7, CBX4, ANKRD60,
MRPL48, OR52D1, PEBP4, IFT43, SLC39A9, BST2, GPR137C, GUCY1A2, DUSP4, CCPG1, TTLL11, CROCC, TMEM62, MREG, MUSK, AGFG1, AADACL3, ZNF275, PLXNB1, CCS, POLR2L, NADK, MYL3, JADE2, SLC35A4,
TIMM23, PTEN, OR51V1, ASB6, SERPING1, POLR3C, POP1, CCDC180, ATP5MC1, NDUFV2, SAMM50, CALU, DMRT3, MASP1, CCDC186, AK4, ANXA5, MFAP3, IFT25, AKIP1, NES, PFAS, KCNIP4, ORMDL3, AP1B1,
IFT172, ZNF106, TMEM223, KDSR, GAL3ST1, CALCOCO1, RNPC3, PAM, METTL8, DTHD1, EXOSC3, GDF15, LAS1L, UBE2J2, PRDX2, WDR31, TMEM39A, SP2, LRRC75B, NMNAT3, PRKCG, DDX49, SLFN12, HLTF, FGF10,
MMRN2, CYLD, EHD1, ANKRD6, RPS10, EIF3L, EML1, PPP1R1C, DHODH, ZKSCAN3, F2RL1, TESMIN, TRIR, RGS9, TJP3, RFX2, PYGL, CCR7, AFG1L, SYF2, FAM20B, ZNF836, NELL1, ABCC4, MYO1E,
CCKBR, SLC25A42, TMEM161B, RAC1, GNPAT, DCTN4, TEX46, ERO1A, NEFL, TTC21B, NR2C1, RHOQ, KAT2B, COX8A, TBCEL, HOMEZ, CADM3, FGFR2, CCNB2, CRX, AGPAT5, ST13, GAS2L1, ARHGEF40, AFAP1,
CST2, PATL1, FARS2, ATG12, CFAP97D1, EMD, DLX1, TBC1D8, CFAP43, KLK2, SCOC, FUZ, ATP13A1, ATOH8, HAPLN1, MCMBP, TATDN3, BTD, EDN2, CCNT2, ABCB10, NEK3, OVCH1, TCF7L1, CXCL11,
SAP130, TMC7, TOX4, HEY1, GPM6A, NGEF, PDPN, FANCL, RMI2, GPC4, GUF1, ADGRE2, NDUFAF2, NAA30, FAM161A, PIGP, UST, ZNF132, KAZN, ZNF829, PSAT1, MAML3, NKIRAS2, KISS1R, GALNT7,
ADAP2, ENDOG, C6orf52, IRF8, NUP88, IFNAR2, TRAPPC2B, NAALADL2, FBXO3, SSB, CCSER1, FZD2, PTCD3, MANEA, ACTR1A, TLNRD1, SLC9A9, XRCC4, IZUMO4, TPST1, MCM7, SERPINI1, GRIN3A, DIXDC1, MARCHF7,
PEX3, LRIG3, GSTM4, SSH2, EAF2, PSMB4, EBNA1BP2, CYB5R5, MROH9, PC, CCDC71, TPRG1, ETNPPL, ZC4H2, SULT1A2, ARPC4, TMLHE, TTK, FDXACB1, UBN1, PLA2G4D, LGSN, LCN12, NCKAP5L, ZDHHC18,
SLC9A5, PROSER1, RAB31, SGPP1, NEK10, RPL5, SLC35B4, KCNMB2, NHLRC3, GSTCD, DUSP6, PNLIPRP3, SNRNP200, RPF2, TM9SF4, NAT9, COL9A1, CER1, HSPA8, TMBIM4, PRMT6, C4orf36, DHX33, NDUFB9, CDC50B,
PCDH12, BHLHE40, PNN, CACYBP, TRAJ16, GORASP2, SCRT1, ZNF235, MAGEB3, SNX21, TMEM79, AGPAT3, ANKRD50, TMCO4, CDC37L1, SMIM15, GFM2, ZFPM2, TXNRD3, FBXL2, NUB1, ISCA2, DGUOK, DNAJC12, VGF,
NDUFA6, IFT74, ALDH3A1, MKKS, OR13F1, ISG20, GALNT12, COLGALT2, AKAP9, SLC20A2, VDAC2, PIN4, MIS18BP1, ZNF579, CDX4, SNRNP27, LLGL2, ATP5F1B, IRS1, FITM2, MNS1, FGD4, ARAP3, SLC37A2, TOR1B,
EYS, TLCD2, ATF6, EXT2, GSE1, CEP76, EMC6, SON, OR52B4, CFAP126, FGFR1, AK3, NPNT, ACY1, MAN1A1, ABAT, PLCG1, RBMS2, SPESP1, HYI, CYB5D2, TIMMDC1, NBEAL1, HEMK1, UBE2G1,
ANKRD55, DNAJB6, TSGA10IP, UBQLN4, TLK1, SACK1G, KRT73, COL9A3, CARD16, UBL7, ZNF320, SSR4, GK, TAMM41, ANTXR1, TBP, SH3BP5L, DAP3, CCDC86, CNP, KAZALD1, MICOS10-NBL1, KLHDC1, ZNF207, NUP155,
LIMD1, EPHA5, LRRC34, ZNF214, HUS1, ELP3, ATP6V1F, PRKAG2, ZMAT1, XRCC2, GOLGB1, RMI1, CASP10, PGM5, SIX5, BCL2L11, EXOC6B, SEC24D, SLC47A2, CEP112, IL1B, ZNF282, HNRNPA1L3, WDR54, PPP1CC,
TPM1, SPATA2L, BAHD1, UBAP2L, PPM1J, TMEM101, DUSP14, RFXANK, ATG2A, EIF5A2, BABAM1, FOXH1, MRC2, TMEM143, PUM2, TSHZ1, ACTA1, DPP8, CSMD1, DSC2, CALM3, REEP1, DMD, CDH10, H2BC4,
PTPRT, RACK1, SMAD5, TBXAS1, MRPL32, PPP1R12A, SENP1, ELK1, NKIRAS1, LDOC1, POLB, LYPLAL1, ASNSD1, KPNA5, CFAP206, PLAT, DDX42, PALD1, PTPRU, GALT, FLVCR2, ADAMTS15, GNL2, NIT1, ABCD2,
EEA1, HIGD2A, WIPI1, NRDE2, PRP4K, SOCS7, HYAL2, TBX6, SNAPC2, RPS15A, TWNK, MPP2, PTAFR, CXCR1, ALOX15, RAB3GAP1, HOXA7, RFTN1, LRFN4, CAVIN2, SNED1, PIGA, MTMR4, SCAP, M6PR,
SLC35D3, ZBTB6, ST3GAL2, LMF1, CNOT11, CORO1C, RBFOX3, NUDCD2, DIS3, XYLB, MYO18A, ZBTB22, NTAQ1, SMNDC1, RPAP1, CAPN9, AHCTF1, AGFG2, ZNF417, GPX1, DLG5, GMPPB, CCNK, GPR150, CYSRT1,
TACC1, BLOC1S1, SLC27A5, BNIP2, PTGFR, EPHB4, GPAM, FOLR2, HES3, CGB1, ZBTB16, GAB1, ABCA1, PIGQ, SYNRG, DLGAP1, TUBGCP5, PHETA1, CCDC61, RNPS1, FBXO32, CACNG7, AVEN, NTMT1, PARD3,
NAGPA, NECTIN3, RIOX1, STYX, SLC39A6, BROX, CTR9, SVIL, SMCR8, LAGE3, CCNE2, CHPT1, SFRP1, RPS6KB1, PSMD5, TRIM35, DLEC1, SEPSECS, GABRB3, STC1, SDHAF2, MYO3A, UNC13A, RPL32, GABRG2,
OPN3, IRAG2, GPR26, CA5B, MIEF2, SPATA4, SH3BP2, LDHD, PRKRA, EPHA2, IMMP1L, NOC2L, ATXN7L1, EXOC1, HELLS, OSTM1, PRPF3, PSIP1, MC5R, REEP2, PNPLA7, IDE, PDXDC1, ATP2C1, ITGA5,
UPK1A, ESAM, P2RX1, TBCC, FNDC11, ARHGAP21, RPEL1, IRX3, ABHD13, ZNF343, MFAP3L, ZNF484, INO80E, TDRD15, MGST1, ZNF641, PLIN3, TSPAN1, SLC17A7, POFUT2, TES, TMEFF2, CIMIP6, HSD3B7, SLC25A38,
MALSU1, SPEF2, TRAPPC13, POLK, TSC22D3, PIP4P2, RBM39, SMIM12, HNRNPA1, UBA5, NACAD, TSPAN11, SLC25A29, TOP2A, USP27X, TRAJ22, ADAM10, STK38, CRHR2, CD72, OR4D9, GTF2I, LLGL1, UBL3, NAALAD2,
DNAH12, ZNF135, CD46, MRPL19, PAQR7, DIS3L2, IL23R, HDHD3, PIGV, PTPDC1, ATG16L1, KLC1, FGFRL1, OLFML2B, ARID1A, TRIM5, EMILIN2, TMEFF1, TIMM10B, EFEMP1, STRN, TGM1, FRMD3, WDR11, UBAP1,
SYAP1, ERBIN, AAGAB, PTRH1, TRIM14, RFX5, DRD3, TCEANC, RPRD1A, RBL2, RPL28, RAB2A, ZNF277, SLC6A12, PABIR1, MRPS30, MRPS16, LGI4, EFCAB10, NGB, MRM3, C2CD2L, PTPRG, MCOLN3, NRCAM,
MRPS5, PSMA4, KRTAP19-1, TIFA, ADAMTS19, LBH, LRRC8A, RPL38, OR6C65, SIM1, OGFOD1, CCDC117, MRPS12, DHRS1, PARS2, LMX1A, TRAJ28, FBXO28, GRM3, CENPU, AFDN, TENT4A, TRPC5OS, NUDC, SLC25A48,
DOLK, GLG1, ODAPH, CHEK1, OCEL1, MARCO, FNDC9, PRADC1, ADAMTS9, AEN, FBXO24, NUP62, PRR14L, ING1, EPRS1, C5, JARID2, TRMT112, AS3MT, ZNF791, PPP1R37, B9D2, ACTG1, DACT2, ZNF334,
SPRED1, IFITM1, NDUFAF8, SYNCRIP, TRAJ25, OSTC, LOC730098, TMC6, CAB39L, C19orf25, FSTL3, RXRG, JPH1, AZI2, LRRC53, POC1B-GALNT4, SUGCT, TUT7, UQCRHL, UBE2V2, LMLN, THUMPD2, CYP2E1, DLGAP5, MT-ND1,
CERKL, SGTB, FRYL, OSBPL9, NXPE3, RRM1, CHRNA2, PITX2, PSENEN, GPHN, LMAN2, PXT1, LARP4, MTA1, CAPN13, TMEM100, PDZD2, DPYSL5, SRPX, IP6K1, RAB39A, RAP2C, CCDC91, NPTN, EHHADH,
NFIA, CMC1, WRNIP1, KCNA3, GCSAML, ZNF12, SLAIN2, REL, PIP5K1A, BBX, FRS3, ZNF668, MRPL54, H1-0, CDKN2B, PPIG, KPNA1, TRERF1, ETFBKMT, UNK, DTNA, NPAS2, IDH2, CBX6, KLHL12,
GCSAM, TRNT1, ARFGAP2, RIOK1, TMSB15A, HROB, SGO1, POLR2A, LRRC46, C16orf89, SH3BGRL2, ADH1B, WDR19, ASIC2, SRSF5, BCL9, FCGRT, PPM1E, AMOTL1, NAXD, F13B, GAD2, TEPSIN, ZNF175, FAM181A,
EP300, EPB41L4A, EDIL3, FAM114A2, WDR37, THAP8, MAP2K5, OTUB2, TMEM42, TICAM2, RGL1, DGKI, TRAV5, ZC3HC1, TDRKH, NABP2, DAZAP2, ZKSCAN1, CITED2, LDHAL6A, HDAC3, FAM229A, PPME1, SIPA1L3, ST6GAL2,
PTPN4, BYSL, HS3ST4, BDH1, NIN, IL1R1, DCAF10, RNASEK-C17orf49, PPP2R1B, ARL6IP5, TBC1D4, GRIK2, SLC25A4, TOGARAM2, ABLIM1, HEATR1, BBOF1, ZSCAN9, XRCC1, FBXL15, AXDND1, ARMC3, SAT2, TRIL, POLR2I,
DCP1A, DAZL, POLR2F, MEPCE, EIF2A, DIO1, STOML2, CDR2L, RAB3D, DLEU1, SRI, PTF1A, NMRK2, SLC18B1, TMEM38B, AIF1L, N4BP3, GLRX3, ACP6, CTDP1, MT-ND3, PDF, TRIB1, TEKT1, COX7C,
TRIOBP, FNIP2, SNX16, SPINK1, GOLGA7, CANT1, GPKOW, BNIP1, DDX21, USP16, FOS, ACP2, LAMB3, PLCXD3, DROSHA, TUBA4A, TMEM52, LZTS2, MCM4, TMSB15B, ACD, JAKMIP2, WDR81, CYTIP, SLC30A9,
PMAIP1, BANP, EIF4ENIF1, PDE1B, DBNDD1, CCDC87, GLB1, SLC25A20, GSTM2, GPN1, SAFB, STAM, ANKRD49, NHP2, USP38, ZNF512, RADX, CDC6, COA7, OR5B2, ABT1, PCDHB4, ANKRD34A, GUCY1B1, BICD1,
RALGAPA2, ZNF514, ECHDC1, GRPEL2, AAMP, ANKRA2, CLIP1, MYO5A, NDC1, VPS13B, MED29, PQBP1, SKP1, VRK2, EIF2B2, OAZ3, MAPK6, FRAS1, SEC14L5, MAGEF1, SPATA2, TTC23L, SPP1, MZT2B, ENO1,
KLLN, VDAC3, ARL14EP, CLCC1, CD164, STAT2, MYCN, ZNF425, ZNF211, ANGPTL4, ZNF592, H1-3, SPATA7, HACL2, LNPK, MICOS10, LTV1, AFP, VPS29, FKBP14, ZCCHC7, YPEL3, SPON2, MMS19, SOX21,
CD68, AICDA, EPC1, NDUFS5, SAMTOR, MPO, NEK6, GINM1, TCEAL8, MTRF1, RGS5, MARCKSL1, PHF11, TAAR6, ZNF652, IGFBP2, ABL1, RCC2, ANKRD62, SPIN4, CRLS1, TBX3, RAB4B, SNIP1, CXCL10,
HIGD2B, SPOUT1, RBAK, FAM168B, HNRNPUL2-BSCL2, ATP5MF, TNXB, GARIN2, WDR41, ASF1A, CACNA2D1, CNR2, SLC46A2, VPS33A, QRFPR, SCAMP2, KEAP1, GPR107, ADAMTS7, ATP2A2, IGF2BP3, ATP5IF1, STX12, SRPRB, FAM194C,
ZBTB49, GOLT1B, ZNF774, COQ8B, TCF3, ZNF581, CIB2, CNPY3, NUFIP2, WDR49, GTF2A1, ARIH1, RPS2, RAB11A, ABCC5, USP32, GSPT2, PPP1R1A, MTPN, ZNF681, GLA, HBP1, PUS7, CD2BP2, TESC,
UFD1, MUC13, ST8SIA1, NEK11, YTHDF3, SUN2, CSAD, UNG, ZFP36L1, PRL, CREBL2, TLCD5, RPS6KA5, YIPF7, ZNF688, STX11, SLC15A3, TSEN34, SRD5A3, NTAN1, KRT19, PDCL3, TRAK1, MPRIP, ATXN3,
RBM8A, SIRT2, RBM5, MEIOC, ZFHX2, SMO, ATP6V1D, DRAP1, GFPT1, KMT2B, CLPB, PPM1G, OGFOD2, UBB, ARNT2, PHYHIP, MTIF2, DBF4B, ACSM2B, RPTOR, OSCAR, CPNE2, IGFBP5, SLC18A1, ZSCAN18,
MRPL4, THOC6, RAD51C, CCDC127, PIGX, HES7, FEN1, LNX1, KLF5, ATPAF2, RDH10, TEX48, LAMA1, BBS9, PXN, RNF7, CAPN14, HOOK1, ARL1, ARHGEF26, SPOPL, SASH1, MGMT, RPRML, FAM89A,
ELOVL7, COMMD8, NTSR1, GLI1, AMOT, BOP1, NRF1, RCC1, OR10A5, CDKN1A, TRAV26-1, RPL36, SCAND1, ZCCHC9, NVL, IGFL3, DVL2, IMPA1, ZNF503, MAP7D3, CLNS1A, LRR1, PGAM5, GIGYF2, AOX1,
MRGPRE, YAF2, TRPM7, UBAP1L, CA13, ATP6V1B2, MSMO1, SPATS1, SPAG8, ZNF628, ATP9B, PKDCC, GPALPP1, GNB4, SYNGR1, RBM48, MDC1, SNX10, RER1, SLC44A3, FERRY3, FREM3, DGKB, MTA2, RAPGEF2,
DYNLL2, MTCH2, C5orf47, WASF2, SEC23B, MSRB1, PPP1R12C, ATP11A, C9orf72, ABHD2, ZNF215, NUP205, ARHGEF28, DNAJB14, TRMT13, H2AC18, BRD1, MYCBP, ANTKMT, RAD21, FMC1, TBCB, PLA1A, RGS13, PEX19,
TYW1B, CTU1, SVIP, NPS, CENPBD1P, RTL10, NIPBL, RLIG1, VWA5A, USP36, LAMB2, FYTTD1, GMPS, CAMK2N1, LRSAM1, CCDC152, SIAH2, DNAAF3, RTTN, SNX19, B3GALNT1, CDK10, SNX18, ASXL3, RUVBL2,
TUT1, C7orf25, TLE1, HYCC2, ARHGEF7, ZNF805, SCPEP1, DDC, ATP1A2, SLC35A1, TIMP2, SNRPF, CCT5, CARS1, SMTN, CCT4, INO80C, GLDN, FAM156A, FEM1C, ILKAP, LGALS4, GLP2R, TSR1, BUD23,
COG5, DDX18, LRGUK, P4HB, NKX3-2, NAA25, HSPA12A, EFHD2, TCIM, CXXC1, BLOC1S4, PLPP1, MYEF2, ZEB1, GALP, KCTD9, FBLN7, MTHFSD, PPP3R2, ZNF385C, CFAP20, HCRTR1, MIA3, HPS1, STOML3,
CDK4, DOCK2, ASPM, SLC35A2, NECTIN2, PPP5C, EOLA2, MED26, CISD1, ITPRID2, APLF, ATP5F1A, KIF5C, SCP2, DNAJB4, ANKRD36, TMUB2, PPP1R16B, RALA, PIPOX, COMMD6, STXBP1, SPTY2D1, MYBBP1A, NUDT21,
HOXB6, DEXI, RTF1, FDXR, RAPGEF5, PFKFB1, OOEP, DHX34, ZNF808, KDM2A, BOD1L2, NOL10, OTUB1, ZNF692, HCLS1, GON4L, SCML4, ELP4, FXYD6, ALYREF, FZD7, DHX32, GALC, AUP1, SCAMP4,
HDLBP, ZBTB45, PRR16, VWA2, KRTAP6-2, DFFB, SCAI, RADIL, TAS2R7, NBL1, IQCH, CDH12, ST8SIA5, ITGA10, ACBD7, LRRC3B, BDNF, ELMO1, QRSL1, MMS22L, AKAIN1, ACTN1, DLC1, CEP131, CASK,
CALCR, TBPL1, PRKD1, PCMTD1, MSX1, VPS33B, ZNF736, SGIP1, VIT, INTS9, ASAP1, NR2F6, GAA, CCDC28B, STAG2, PCNT, KIF21B, TRA2B, NAPA, NRK, SPIRE1, TMEM255A, C18orf54, ALG12, DOCK7,
MRPL51, LPAR2, GDA, DNTTIP2, SLC7A1, TPRX1, RBMS3, ABCA13, CCDC32, TAF12, SDC4, DAB2, SOCS3, STARD3, MYOZ3, ERBB2, ARHGDIB, SNRPN, GPM6B, ADSS2, AMOTL2, MRGBP, FLI1, ZNF622, TMEM38A,
YTHDC1, CEP41, DNTTIP1, MGAT2, DMAP1, RNF44, SULF1, LECT2, ETNK2, MLLT1, FIMP1, RBPJ, DLST, GRIA1, ATG16L2, TRIQK, MICU1, VANGL2, MADD, TTLL6, MANF, EDN1, DPYD, PLAAT5, PRPF19,
WWC2, XKR9, ELOVL3, SMKR1, ACOT12, GMPR2, NUDT13, ANKRD54, B3GALT6, CFAP141, C8orf33, GOLGA5, FGFBP3, FAM13A, BTC, MAT2A, CAPZA2, TAOK3, GSDMB, PIDD1, LRFN5, ATP8B4, PPP2R5C, DZIP1L, LZTS3,
C7orf33, SARNP, KIFAP3, SOX2, ODF2L, MYBPC1, AJAP1, TMF1, EMC1, TMEM212, ZNF19, RBMXL2, IQUB, CEP89, CPSF6, PPIL1, SALL4, FZD10, CAMLG, HMGN3, C19orf84, ADRM1, KAT2A, KIAA1217, CP,
IGLV10-54, CFAP61, NDST3, ATE1, TIGAR, CCT6B, EMC10, SSBP2, BMI1, CHMP2B, GBP5, RPL7, PLLP, PLPBP, RGS22, SUZ12, ATG3, CDK2AP2, DUSP23, KAT6B, CAMK2D, CLDN4, IRAK2, LNP1, OBSL1,
PIAS2, EID2B, NMBR, TRBV6-1, DYNLL1, MYO9A, ZNF358, MRPL10, MORC2, BCAP29, CAMTA1, CYREN, PUS7L, SNTB2, SLC14A2, NOP53, PMEL, GALNT17, CIBAR2, PDIA6, BPI, TEK, COQ10A, ZNF165, DUSP16,
PF4, NFATC4, WNT1, WDR18, TRPM4, KCNMA1, NDUFC2, OR2F1, RBBP6, TSFM, DIS3L, TNRC6B, RAVER2, RMDN1, NBEA, TTC13, SENP7, RTEL1, NOXA1, RBX1, ADAMTSL5, OPRK1, MTRFR, CC2D2B, BLTP3A,
CHPF, MNAT1, CYB561A3, SETX, MAPDA, CTSH, XPNPEP3, CDK7, CRISPLD2, RPS6KC1, CBFB, BTBD1, RMND5A, AGL, SH3GLB1, ZNF222, CIPC, ENTPD4, GPR155, VAPB, LZTS1, YBEY, TMEM131L, EXTL3, ROBO1,
HOOK3, DACH2, PAPOLG, AQR, ARRB1, CARD18, B3GALT2, ASB9, MED14, NME3, AMD1, ZNF287, DDX10, HPS5, ZNF527, GPRIN2, ATAD5, GSTA4, LINC02961, EREG, IFTAP, GPR21, F2R, PCDHB3, RAB13,
LONRF1, STX2, HAGH, MXD4, TSC2, RND3, RNF41, NRM, MED7, DOT1L, LITAF, RIMOC1, RHOF, AP3B1, ZBTB32, USP21, TRAV17, UGCG, MEGF8, LYSMD4, RNASEH1, CHST6, INKA2, ITFG2, FST,
GPR55, PPRC1, DISP2, RNFT2, NEU3, TBX5, WDR5, PAX9, GRIN1, TSSK2, GBA1, GLYATL3, ITGB1, NDUFS7, DLX3, CDC42EP2, HRH1, CCDC71L, ORAI3, TOPORS, GSG1L2, PCDHGA5, SMLR1, PCYOX1, CHKB-CPT1B,
CDIP1, PEX11B, CA9, AKIRIN2, NFATC3, BCLAF3, RLF, TMEM63C, LGR4, C1orf21, SIK2, CA1, DNAI1, NPHP3, UBE2F, C22orf39, CEP63, GLT8D1, SST, SQSTM1, NEDD4, MAP4, ANKRD13C-DT, NPHS1, PIGG,
ACADSB, MET, NDUFS1, EWSR1, UVRAG, LYPD1, TRIM25, CSE1L, SFPQ, ADK, GLIPR1L1, POMGNT1, NUDT6, ZFY, FAM133B, ANXA3, ZDHHC5, CDS1, SALL1, LPIN3, NSRP1, SMAD3, REG1A, CREM, MVB12B,
PAFAH1B1, PCDHGB1, CRIP3, CASZ1, TMEM248, SLC25A18, FAM171A2, UNKL, RCOR2, AASDHPPT, RNF167, UNC13C, TSTD2, PDCD4, CTTNBP2, CCR1, LENG1, ELF1, NCSTN, ACSS2, MKRN2OS, MASTL, KIAA1958, ITPA, RELL2,
MIA2, VIRMA, UAP1, TFCP2, AKAP8L, FUT5, PCTP, DERA, PRR12, ZFP91-CNTF, PARVA, OAZ2, PPP2R3B, UBXN1, DDX50, SDF2, DPF3, DESI2, SLC34A2, LRIG2, STX7, WHAMM, TRBV20-1, MNMIP1, ANKRD22,
CD55, MAP3K12, ZNF134, EFCAB11, NUMB, FEZF2, U2AF1L4, LRATD1, COX7B, PAN2, IRF1, GOSR2, ZNF630, SLC7A8, ZNF627, ARRDC3, STUM, PDSS1, CHMP4C, DNAJB11, U2AF2, PLAG1, GPR85, COMMD4, IGSF3,
LGALS3, CMTM5, LRIG1, PNPLA8, ZNF28, CD93, ADGRB2, TNFAIP1, RPS26, SPIDR, GPR148, FBXO46, DHRS11, GET3, DEK, YIPF1, RUSC2, PAK2, MAN1C1, UTP23, PIK3R3, ANKFN1, PCP4, LAMTOR1, GNA14,
ESRRB, NPRL3, PCDHGB7, ZFYVE28, C10orf143, CLDN19, PIWIL2, BDH2, UHRF1, APOE, RIMKLB, GCLM, MARK4, MLEC, NPR2, LPAR6, SLC7A11, IPPK, GSDMD, EAPP, TRIM72, EFTUD2, MMAB, PCDHA10, LRRTM2,
WFDC10A, EPG5, KIF3C, COG6, HEG1, ADA, PPP2R5D, DHCR24, SLC4A7, ZDHHC9, BORCS7-ASMT, UBALD2, PPM1F, APLP2, CAPRIN1, ARL16, PHRF1, LTAP1, DAB1, TPR, URAD, DNAAF11, CEP70, ATXN2L, SHC1,
FBP1, ANXA13, PPARD, JOSD1, PRDM5, PPP2R2D, SERTAD3, ISY1, HMGCLL1, ZNF540, PTOV1, LMOD1, OR4D10, LARS2, HMG20B, CNRIP1, HCFC2, PSMC4, DCAF8, FARSB, FRY, IQCC, C8orf74, KRTCAP3, SPEG,
FGF7, NTHL1, APPBP2, LRRC37B, KATNB1, PLCB2, ZBTB12, STIL, CEP83, RTN1, TMTC3, RAP1B, EPB41L3, CTLA4, PAGR1, MRPL57, RGS3, PANK1, RMDN3, APLP1, INPP5K, MTSS1, RAB1A, TRIM26, ADAM15,
LRRC1, ASDURF, THTPA, UBE4B, NICOL1, TIMM13, TTC28, SCYL2, PCSK7, BAP18, ZNF268, RAB5IF, TRIM22, OPA3, DDX28, FAM204A, OGFRL1, ZFP62, ANXA6, CLRN1, WAC, CHMP1B, RSPRY1, AP3S1, DDX46,
PSMG4, HSD17B6, SCYL1, CAPS, JADE1, NAGA, GLE1, CACFD1, PDGFRA, IBTK, KIAA0753, ZFP28, FGF13, COPS6, PRKCH, SEC61G, CCL27, MND1, ADO, LYAR, SLC33A1, SH2D1B, KREMEN1, PABIR3, MEF2B,
PLA2G6, ANKRD53, SLIT2, GOLGA3, CEP290, POR, POP7, MED23, CCDC59, PRR34, UQCR10, ZNF35, EPHB1, ZNF787, TBC1D8B, CYP2R1, ZNF136, ANKRD1, SARS2, DST, B9D1, TAFA4, RNF121, NELL2, VPS52,
GPD2, NPTX2, FAM228B, SPRED2, GLRX5, NDUFA3, MAGOH, TCN2, PLS3, CHGB, HCN2, ST7L, SFR1, ZNF274, CEACAM1, ENPP5, GBA2, RHOBTB2, STX6, CNBP, TASOR, MTMR11, RPS14, ZNF107, S1PR1,
BPIFC, PTPRD, RABL6, CMKLR2, HOXA5, CNIH1, TMC5, RNF43, TPP2, PRKD3, TJAP1, TRIM33, PTGES2, ZNF566, EMC7, GRIN2A, EMX2, NSUN7, TBC1D19, KMT2E, LRRC47, LARP1, FAAP24, SLC29A1, SLC25A27,
RBM7, HS6ST1, G6PC3, NDNF, RBBP8, COMTD1, FBXO9, CSF2RB, CHRNB4, ATR, IL5, ZDHHC2, PSMD11, MACROD1, SPMIP7, DEPTOR, CLSTN3, PTGES3L, HIF1AN, LSG1, MPHOSPH10, NEUROD4, FAM199X, UVSSA, EEF1E1-BLOC1S5,
CCDC136, SEC61A1, MIOS, INAFM2, MRPL36, MCTP2, ATP6V1C1, SEC13, RARA, SS18L1, FHL2, NFKB2, CEP57, MMACHC, RAB15, AMER1, ALDOC, SMG1, EIF4E, SLC2A11, SIDT2, RPTN, PTBP1, CRKL, LMO1,
SKAP2, TSNARE1, TMEM37, SH2D3C, CAPN5, TOP1MT, HINT2, ASS1, PAQR4, NFAT5, TOMM5, NUDT19, ARHGEF16, KLHL32, C19orf85, YIPF6, EBPL, SEC23IP, TRDN, DYNLT5, SCGB1A1, C12orf76, RXFP2, MKI67, METTL25B,
DEFA6, RCL1, BLOC1S5, CCT6A, MTCP1, PLAGL1, UQCRQ, EPB41L1, TMOD3, IL1RAPL1, CTSV, CACNA1G, GTPBP1, IFT56, RNF182, SHLD3, ANXA4, WDR12, ATP5PO, CTDSPL2, IPO11, B3GALT5, TTC4, KPNA6, UGT1A6,
ATXN2, DEFB116, MAMSTR, TRAV8-2, HEY2, DHX37, CFAP52, C2orf81, HSDL1, CCR3, C21orf91, TTLL9, TCEAL1, CRCP, ZFP2, DCUN1D2, ABCA7, NEK2, LUZP2, ADAR, RIMS2, TAF1B, PCSK6, OGDH, RAB14,
CHSY3, SLFN11, SNRPD2, SRRT, CRYBA1, MYO5C, TEX53, PSMB7, GATA3, PPIH, PCNX4, PRPF6, ZSWIM1, ZNF446, SPATS2L, FRMD6, IFNA5, IVNS1ABP, RNF185, STIMATE, TMEM179B, HNRNPD, PIGB, ACTA2, PAX7,
FBXO38, LAMB1, ZBTB5, CHAF1A, SCYL3, TBCCD1, CPE, SGK1, MB21D2, BRSK1, SCAND3, BCL2L1, PMCH, PNPLA6, NRXN1, FUBP1, C6, POGZ, IFT22, KRTAP4-2, MED8, ERAL1, STK32B, RPS28, TOMM70,
WDR33, MCU, KRT3, RASA2, SUPT16H, HECTD4, IFT80, CEACAM19, BRCA1, PRKCQ, SRCIN1, ISOC2, SPATA6, SLC16A1, RPN2, FNDC3A, GABBR2, XPO6, CPEB3, DENND1C, NLN, SLC25A33, GEN1, DSTYK, HAS1,
CORO7, MTM1, POLDIP2, MAGED1, SPPL3, PRND, RAPH1, ANAPC13, GCLC, TPT1, ZNF764, TET2, WDR53, PNP, HMGN1, TIMM10, DMC1, TRIM68, FNDC3B, PDE4A, FMOD, C17orf75, SERPINF1, DNAAF4, DAD1,
C14orf39, ART4, ORC6, CNTN3, UPP1, MIDN, SEMA3A, TRMU, CSTF2, ZNF672, CTC1, HSPB3, DCAF17, CYP2C8, MTTP, FOXP1, METTL1, SORBS3, INTS12, TARS1, CCDC28A, ADGRF4, KCNA5, KIF18B, SMYD1,
CNNM3, FILIP1, MAP3K19, DNAAF10, CGREF1, CEP170B, ELF2, STRIP1, ATF6B, VPS4B, SOSTDC1, ARMC1, BTBD7, MGAT4B, MUC15, USP15, MS4A6E, EID2, KLK8, KCNA6, CD58, RBM4, MPV17, CIC, ZNF626,
CNTROB, TRAV18, POLQ, TTC3, NR4A1, KCNK1, FAM53A, E2F4, CYP27A1, FBLN1, CHKB, PSMB10, C22orf46P, CTDNEP1, RITA1, KPRP, H2AC4, APELA, FLAD1, POLR2B, CEP44, LIN52, NME2, TRAK2, HMGCL,
ATP5MK, IDNK, IGSF9, HMGA1, EIF2B4, PGRMC1, COA6, NICN1, MAPK11, ISCU, SAXO4, SLC25A51, RPS10-NUDT3, IRAG1, BSDC1, OR51M1, ONECUT2, MBP, TRPM6, PTPRK, MCOLN1, SZRD1, PTPRM, CIP2A, NR1H2,
NDUFAF7, THNSL1, PTX3, TMEM186, SLC25A40, CR1, MBOAT1, PDE11A, ZBTB10, MYO1D, CCN2, TMEM234, VMO1, APC, UNC13D, PTPN11, STARD3NL, SHH, DNASE1, PPP2CB, SLC6A19, UBE2D3, CPEB1, CTNND1, STX16-NPEPL1,
SCHIP1, ZNF93, WIPF2, DYNC1LI1, BSPRY, SLC39A11, ARHGAP4, ZC3H14, PTPRS, PPP1R9B, SNPH, SMPD1, RNASE11, KAT6A, ARMC9, RBM27, WNT16, ILF3, ATP1A4, SF3A2, MYL5, USP3, PPP3CA, MICAL3, KLK5,
SLIRP, TLCD4, NOP14, SETD1B, TTPAL, TP53, PRPSAP1, NEIL3, CASC3, KPTN, CCDC33, TMED4, MKNK1, NPR1, NPAT, PTPN12, BFAR, FER1L5, KYAT1, AQP5, LIM2, PLA2G4C, GPR17, ANO3, CDH26,
EIF2B3, GATAD2A, KIAA1586, FBXL3, AP1G1, TRGV1, TCP11, SLC25A14, SEC22B, ARPP19, TUBG1, CYRIB, RFFL, CAMSAP1, OR10G7, JRKL, PHOX2B, MYEOV, CCNG2, GTPBP8, CROCC2, RPS15, ZDHHC4, RAPGEFL1, MMP15,
DTX3L, ADAM28, SNRPG, GFM1, ASH1L, RTN4, MED17, KRABD5, MRAS, TXN2, MDM2, NOL7, AKR1C4, SEPTIN11, SNAP47, DZANK1, SNRNP25, RSPH14, PIAS1, STMN3, PMPCA, SLC19A2, OR5AN1, HMBS, ZFAND2A,
INPP5B, TMEM116, ARPC1A, CEP120, PIANP, HMGXB3, CDC37, AHNAK2, ULBP3, ARHGEF12, ZNF530, DARS2, RNF146, ARL4D, MYPN, DDAH2, ATG4A, ALG2, CNTN1, SMARCA1, MAP9, ZNF521, ZNF554, HMGB2, C8orf76,
PGF, SLC38A6, MMP26, CABLES1, C5orf34, FAM81B, PHKG2, RHBDD2, SCNN1A, VPREB3, ABCB4, RGS2, CRY2, EXD3, C2orf15, ZNF182, ZNF525, MRPS2, CELF6, TIMM44, SLC31A1, OR6K2, CHURC1-FNTB, BMF, TLCD4-RWDD3,
RAB5A, BLTP1, FAM237A, VPS41, BET1, RPAP2, TMEM191B, TSSC4, STN1, NDUFS2, BLOC1S3, SMG5, PAM16, THEM4, ACTRT3, WDR45B, RAB5C, SFSWAP, RELT, VEGFC, AURKA, CACUL1, SLC9A6, NSMCE3, BMP6,
YPEL4, DDIAS, TM9SF3, BCAS3, FANCI, CALB1, IL17RA, FAM162B, DCAF6, TMEM139, PBX3, ANKLE2, ECM2, EI24, NOL8, CPLANE1, C5AR1, B4GALNT1, ATPSCKMT, FAM217B, DENR, NUTM1, SPG7, PFDN2, MIMS1,
TSPAN9, TPRN, PDSS2, NTPCR, NKX6-1, SMIM10L2A, SKIC8, GOLT1A, RASL11B, SLC7A3, RANBP17, SLC35B1, ZNF213, AKR1B1, UAP1L1, RB1CC1, LARGE1, ZDHHC16, GTF3C2, USP9X, UACA, MLC1, CACNA1E, RNF150, EMSY,
TMBIM6, SLC12A2, FAM91A1, ZNF721, HSD11B2, PIH1D2, BTBD2, GNPNAT1, ZC3H7B, KLHL22, MLIP, BBS12, WDHD1, SLC6A5, MPI, APBB2, ANKS3, CYGB, ITGA9, CHERP, PDHB, EFNB3, CDPF1, TMA16, STEAP3,
L1TD1, BEND6, HYAL1, TP53I3, SLC38A8, DCAF5, CCDC184, RASA3, WDR1, TMEM132A, SEPHS1, CDK20, LMO3, CTSC, DDO, C12orf42, PSMD7, DEPDC1, TAF4B, E2F1, VWA3B, GUSB, MFSD2B, PLEC, HESX1,
EBF2, WFDC8, ROBO4, DSN1, TECTA, ZNF44, ELOF1, SSBP3, ZNF714, ZNFX1, HOXA3, ID4, SMIM26, KBTBD2, DCP2, GDE1, MEGF11, DNAH9, ARAF, FAABTP, WDR36, H2AX, ARF6, LIN37, RDH13,
COPS4, TAC1, AAR2, MUS81, WBP11, DRC3, ZNF329, PRICKLE1, LRRC23, EFHC1, PTGS2, NME9, STK11, SPACDR, TMEM39B, CADM4, SIAE, NSUN4, RSBN1L, NCAPD3, SHBG, CRBN, SPC25, GTF2H3, SOCS5,
TAS2R41, CAV1, OSBPL8, CPED1, EGR1, POC1B, ATP6V0D1, LIMS1, ZKSCAN2, SNX9, MEAK7, ANAPC16, PLEKHA5, B4GALT7, EXO5, DNAJC7, CYFIP2, CCDC81, LONP1, MRPS18C, PEX13, TRBV5-1, TRIM23, RHEBL1, TRIM6,
CUL4B, ZNF442, ITGB3BP, ATP5PB, ANGPTL2, AGPAT4, MARCHF9, OSBPL3, GPBP1L1, CCNC, DACH1, MSL1, ABCD3, COP1, GPT2, KCNN3, KSR1, ARL3, ROR1, MRPL53, MRPS35, CYP4V2, TFE3, GEMIN4, SLC35A5,
ZNF646, ERI2, NPC1, MAP4K5, APPL1, TAL1, TYW5, RNF111, SAAL1, JAG1, PRKD2, SHPK, TMEM70, TRMO, PGBD2, CARF, BRINP2, MYO3B, HSPA5, TEKT3, ESD, GAL3ST4, RNASE7, HYPK, AKAP8
